Organism: Caenorhabditis elegans
Source: Gene Ontology annotations
Aspect: biological process
Evidence codes: IBA biological aspect of ancestor; IEA electronic annotation

Genes annotated directly (2):
- grdn-1 (Girdin homolog): involved in, IEA; IBA
- zyg-12 (Zygote defective protein 12): involved in, IEA; IBA

Genes annotated directly: involved in, IBA (9):
klp-15 klp-11 zen-4 klp-19 klp-7 klp-4 klp-13 klp-12 klp-18

Further genes annotated to more specific terms (71):
apd-3 arl-13 arl-8 arp-1 arp-11 bbs-1 bbs-8 bicd-1 cccp-1 cdk-5 cdka-1 che-11 che-13 che-3 cln-3.1 cln-3.2 cyy-1 daf-10 dhc-1 dlc-1 dli-1 dnc-2 dyci-1 dyf-1 dyf-11
dyf-13 dyf-2 dyf-3 dyf-5 dyf-6 egal-1 F42C5.9 F52B5.2 ift-139 ift-20 ift-43 ift-74 ift-81 ifta-1 ifta-2 jnk-1 kap-1 klc-2 klp-20 klp-6 lis-1 lmn-1 miro-1 nud-2 osm-1
osm-12 osm-3 osm-5 osm-6 pct-1 ril-2 sad-1 sam-4 samp-1 stau-1 syd-1 syd-2 trak-1 unc-104 unc-116 unc-76 unc-83 unc-84 wdr-60 xbx-1 Y67A10A.7

GO term: cytoskeleton-dependent intracellular transport
The directed movement of substances along cytoskeletal fibers such as microfilaments or microtubules within a cell.
Identifier: GO:0030705
Parent terms: is a intracellular transport
Child terms with annotated genes: transport along microtubule (70); actin filament-based transport (3); vesicle cytoskeletal trafficking (15)
